GO term: hydrolase activity, hydrolyzing N-glycosyl compounds
Species: Macaca mulatta
Database: Gene Ontology annotations
Description: Catalysis of the hydrolysis of any N-glycosyl bond.
Identifier: GO:0016799
Parent terms: is a hydrolase activity, acting on glycosyl bonds
Child terms with annotated genes: ADP-ribosylarginine-[protein] hydrolase activity (3); NAD+ nucleosidase activity (3); purine nucleosidase activity (1); DNA N-glycosylase activity (12); NAD+ nucleosidase activity, cyclic ADP-ribose generating (4); 5-hydroxymethyl-dUMP N-hydrolase activity (2); ADP-ribosylserine-[protein] hydrolase activity (1); ADP-ribosylglutamate-[protein] hydrolase activity (3)
Aspect: molecular function
Evidence codes: IEA electronic annotation

Genes annotated directly: enables, IEA (8):
- NEIL1 (nei like DNA glycosylase 1)
- MAN2A1 (mannosidase alpha class 2A member 1)
- DNPH1 (2'-deoxynucleoside 5'-phosphate N-hydrolase 1)
- ADPRHL1 (ADP-ribosylhydrolase like 1)
- NEIL3 (nei like DNA glycosylase 3)
- NEIL2 (nei like DNA glycosylase 2)
- MAN2A2 (mannosidase alpha class 2A member 2)
- UNG (uracil DNA glycosylase)

Further genes annotated to more specific terms (22):
ADPRH, ADPRS, BST1, CD38, DCTD, DCUN1D2, IL1RAP, MACROD1, MACROD2, MBD4, MPG, MUTYH, NTHL1, OARD1, OGG1, PCNA, QNG1, SARM1, SIRAL1, SIRAL2, SMUG1, TDG
